time of death
Homo sapiens, Harmonizome dataset HPO Gene-Disease Associations

The age group when the cessation of life happens. (Human Phenotype Ontology, HP_0011420)

Link: http://compbio.charite.de/hpoweb/showterm?id=HP:0011420
Set type: phenotype
Association: gene-phenotype associations by mapping disease genes to disease phenotypes
Measurement: association by data aggregation

Genes (115):
- AARS2 (alanyl-tRNA synthetase 2, mitochondrial)
- ABAT (4-aminobutyrate aminotransferase)
- ABCB11 (ATP binding cassette subfamily B member 11)
- ABCD3 (ATP binding cassette subfamily D member 3)
- AIMP1 (aminoacyl tRNA synthetase complex interacting multifunctional protein 1)
- ALG1 (ALG1 chitobiosyldiphosphodolichol beta-mannosyltransferase)
- ALPL (alkaline phosphatase, biomineralization associated)
- AMT (aminomethyltransferase)
- ATP7A (ATPase copper transporting alpha)
- BOLA3 (bolA family member 3)
- CACNA1C (calcium voltage-gated channel subunit alpha1 C)
- CALM1 (calmodulin 1)
- CASQ2 (calsequestrin 2)
- CAV3 (caveolin 3)
- CNTN1 (contactin 1)
- COG6 (component of oligomeric golgi complex 6)
- COL11A1 (collagen type XI alpha 1 chain)
- COL2A1 (collagen type II alpha 1 chain)
- CRTAP (cartilage associated protein)
- DCX (doublecortin)
- DLL3 (delta like canonical Notch ligand 3)
- DNM1L (dynamin 1L)
- DNM2 (dynamin 2)
- DOK7 (docking protein 7)
- DOLK (dolichol kinase)
- DPM2 (dolichyl-phosphate mannosyltransferase subunit 2, regulatory)
- DSP (desmoplakin)
- ERCC2 (ERCC excision repair 2, TFIIH core complex helicase subunit)
- ERCC6 (ERCC excision repair 6, chromatin remodeling factor)
- ESCO2 (establishment of sister chromatid cohesion N-acetyltransferase 2)
- ETFA (electron transfer flavoprotein subunit alpha)
- ETFB (electron transfer flavoprotein subunit beta)
- ETFDH (electron transfer flavoprotein dehydrogenase)
- FAM20C (FAM20C golgi associated secretory pathway kinase)
- FARS2 (phenylalanyl-tRNA synthetase 2, mitochondrial)
- FGFR3 (fibroblast growth factor receptor 3)
- FKRP (fukutin related protein)
- FLNA (filamin A)
- FLNB (filamin B)
- FOXF1 (forkhead box F1)
- GCSH (glycine cleavage system protein H)
- GDF5 (growth differentiation factor 5)
- GLB1 (galactosidase beta 1)
- GLDC (glycine decarboxylase)
- GLE1 (GLE1 RNA export mediator)
- GLI3 (GLI family zinc finger 3)
- GLUL (glutamate-ammonia ligase)
- GNPTAB (N-acetylglucosamine-1-phosphate transferase subunits alpha and beta)
- HADHA (hydroxyacyl-CoA dehydrogenase trifunctional multienzyme complex subunit alpha)
- HBZ (hemoglobin subunit zeta)
- HMGCL (3-hydroxy-3-methylglutaryl-CoA lyase)
- HRAS (HRas proto-oncogene, GTPase)
- HSPG2 (heparan sulfate proteoglycan 2)
- HYLS1 (HYLS1 centriolar and ciliogenesis associated)
- ITGA6 (integrin subunit alpha 6)
- ITGB4 (integrin subunit beta 4)
- JUP (junction plakoglobin)
- LAMA3 (laminin subunit alpha 3)
- LAMB3 (laminin subunit beta 3)
- LAMC2 (laminin subunit gamma 2)
- LBR (lamin B receptor)
- LIPA (lipase A, lysosomal acid type)
- LMNA (lamin A/C)
- LTC4S (leukotriene C4 synthase)
- MRPS22 (mitochondrial ribosomal protein S22)
- MYH7 (myosin heavy chain 7)
- MYLK2 (myosin light chain kinase 2)
- MYO5B (myosin VB)
- NEK8 (NIMA related kinase 8)
- NFIX (nuclear factor I X)
- NRAS (NRAS proto-oncogene, GTPase)
- NSDHL (NAD(P) dependent 3-beta-hydroxysteroid dehydrogenase NSDHL)
- OGDH (oxoglutarate dehydrogenase)
- OSTM1 (osteoclastogenesis associated transmembrane protein 1)
- PEX16 (peroxisomal biogenesis factor 16)
- PEX26 (peroxisomal biogenesis factor 26)
- PEX3 (peroxisomal biogenesis factor 3)
- PEX5 (peroxisomal biogenesis factor 5)
- PEX6 (peroxisomal biogenesis factor 6)
- PHGDH (phosphoglycerate dehydrogenase)
- PIGA (phosphatidylinositol glycan anchor biosynthesis class A)
- PIP5K1C (phosphatidylinositol-4-phosphate 5-kinase type 1 gamma)
- PKHD1 (PKHD1 ciliary IPT domain containing fibrocystin/polyductin)
- PRPS1 (phosphoribosyl pyrophosphate synthetase 1)
- PSAP (prosaposin)
- PTEN (phosphatase and tensin homolog)
- PTH1R (parathyroid hormone 1 receptor)
- RAB27A (RAB27A, member RAS oncogene family)
- RAPSN (receptor associated protein of the synapse)
- RARS2 (arginyl-tRNA synthetase 2, mitochondrial)
- RBM8A (RNA binding motif protein 8A)
- RMND1 (required for meiotic nuclear division 1 homolog)
- RNASEH2A (ribonuclease H2 subunit A)
- RNASEH2C (ribonuclease H2 subunit C)
- RNU4ATAC (RNA, U4atac small nuclear)
- RYR2 (ryanodine receptor 2)
- SCN5A (sodium voltage-gated channel alpha subunit 5)
- SCO2 (synthesis of cytochrome C oxidase 2)
- SLC17A5 (solute carrier family 17 member 5)
- SLC25A22 (solute carrier family 25 member 22)
- SLC26A2 (solute carrier family 26 member 2)
- SLC35D1 (solute carrier family 35 member D1)
- SOST (sclerostin)
- STT3B (STT3 oligosaccharyltransferase complex catalytic subunit B)
- SUOX (sulfite oxidase)
- TNNT2 (troponin T2, cardiac type)
- TRIP11 (thyroid hormone receptor interactor 11)
- TSEN54 (tRNA splicing endonuclease subunit 54)
- TSFM (Ts translation elongation factor, mitochondrial)
- TTN (titin)
- TUFM (Tu translation elongation factor, mitochondrial)
- TYMP (thymidine phosphorylase)
- UBR1 (ubiquitin protein ligase E3 component n-recognin 1)
- VPS33B (VPS33B late endosome and lysosome associated)
- ZMPSTE24 (zinc metallopeptidase STE24)
